Organism: Homo sapiens
Source: Enrichr library PFOCR Pathways 2023
Set type: genes read from a pathway figure of a published paper
Resource: https://pfocr.wikipathways.org/

Genes (23):
- H2-Q10
- TAP2 (transporter 2, ATP binding cassette subfamily B member)
- H2-T23
- CTSS (cathepsin S)
- PSMB10 (proteasome 20S subunit beta 10)
- H2-BL
- H2-Q2
- IRF1 (interferon regulatory factor 1)
- H2-K1
- GM10499
- CDA (cytidine deaminase)
- IFIT3 (interferon induced protein with tetratricopeptide repeats 3)
- HLA-A (major histocompatibility complex, class I, A)
- H2-T-PS
- H2-D1
- H2-Q6
- NFE2 (nuclear factor, erythroid 2)
- IFIT3B
- GM8909
- HLA-E (major histocompatibility complex, class I, E)
- H2-Q4
- H2-Q7
- H2-Q1

Gene set: PMC3353386 F5
Study: PMC3353386
